cellular response to zinc ion starvation
Escherichia coli K-12, Gene Ontology annotations

Any process that results in a change in state or activity of a cell (in terms of movement, secretion, enzyme production, gene expression, etc.) as a result of deprivation of zinc ions.

Identifier: GO:0034224
Synonyms: cellular response to zinc ion limitation; cellular response to zinc starvation
Parent terms: is a cellular response to starvation; is a response to zinc ion starvation
Aspect: biological process
Evidence codes: IEP expression pattern; IMP mutant phenotype

Genes annotated directly (2):
- zinT (metal-binding protein ZinT): acts upstream of or within, IEP PMID:19377097
- ykgM (50S ribosomal subunit protein L31B): acts upstream of or within, IEP PMID:19377097; IMP PMID:19377097
